microRNA set: endosome
Species: Homo sapiens
Database: miEAA, miRPathDB GO Cellular component mature

microRNAs (33):
hsa-miR-106b-5p hsa-miR-124-3p hsa-miR-130a-3p hsa-miR-130b-3p hsa-miR-133a-3p hsa-miR-146a-5p hsa-miR-148a-3p hsa-miR-152-3p hsa-miR-1537-3p hsa-miR-15b-5p hsa-miR-17-5p hsa-miR-195-5p hsa-miR-19a-3p hsa-miR-19b-3p hsa-miR-205-5p hsa-miR-20a-5p hsa-miR-20b-5p hsa-miR-301a-3p hsa-miR-301b-3p hsa-miR-324-3p hsa-miR-3666 hsa-miR-3978 hsa-miR-4295 hsa-miR-454-3p hsa-miR-4697-3p
hsa-miR-4787-5p hsa-miR-519a-3p hsa-miR-519b-3p hsa-miR-519c-3p hsa-miR-519d-3p hsa-miR-7704 hsa-miR-9-5p hsa-miR-93-5p
